MP_ENHANCED_CONTEXTUAL_CONDITIONING_BEHAVIOR
Mus musculus, MSigDB 2026.2.Mm, Mammalian Phenotype Ontology

increase in the ability of an animal to learn and remember an association between an aversive experience (the unconditioned stimulus (US), usually a shock) and the neutral, unchanging environment (the conditioned stimulus (CS), or the environmental context in this case)

Exact source: MP:0009453

Members (42):
- Gabra2 (gamma-aminobutyric acid type A receptor subunit alpha 2)
- Cartpt (CART prepropeptide)
- Tmtc2 (transmembrane and tetratricopeptide repeat containing 2)
- Dnmt3a (DNA methyltransferase 3A)
- Tmem225 (transmembrane protein 225)
- Actmap (actin maturation protease)
- Comt (catechol-O-methyltransferase)
- Ubqln4 (ubiquilin 4)
- Npsr1 (neuropeptide S receptor 1)
- Slc8a2 (solute carrier family 8 (sodium/calcium exchanger), member 2)
- Kcnip3 (Kv channel interacting protein 3, calsenilin)
- Serac1 (serine active site containing 1)
- Spire1 (spire type actin nucleation factor 1)
- Ppp1r2 (protein phosphatase 1, regulatory inhibitor subunit 2)
- Shank3 (SH3 and multiple ankyrin repeat domains 3)
- Dele1 (DAP3 binding cell death enhancer 1)
- Gabrb3 (GABRB3, gamma-aminobutyric acid type A receptor subunit beta 3)
- Marchf3 (membrane associated ring-CH-type finger 3)
- Cacna1c (calcium channel, voltage-dependent, L type, alpha 1C subunit)
- Lrfn2 (leucine rich repeat and fibronectin type III domain containing 2)
- Tsx (testis specific X-linked gene)
- Hdac2 (histone deacetylase 2)
- Cacna2d1 (calcium channel, voltage-dependent, alpha2/delta subunit 1)
- Caskin1 (CASK interacting protein 1)
- Nbea (neurobeachin)
- Gpr85 (G protein-coupled receptor 85)
- C3 (complement component 3)
- Disc1 (disrupted in schizophrenia 1)
- Ms4a4a (membrane-spanning 4-domains, subfamily A, member 4A)
- Amdhd2 (amidohydrolase domain containing 2)
- Plaat5 (phospholipase A and acyltransferase 5)
- Aadacl4 (arylacetamide deacetylase like 4)
- Sox2 (SRY (sex determining region Y)-box 2)
- Cacnb3 (calcium channel, voltage-dependent, beta 3 subunit)
- Cpeb3 (cytoplasmic polyadenylation element binding protein 3)
- Lrrtm1 (leucine rich repeat transmembrane neuronal 1)
- Btbd9 (BTB domain containing 9)
- Kcnt2 (potassium channel, subfamily T, member 2)
- Rnf103 (ring finger protein 103)
- Uggt1 (UDP-glucose glycoprotein glucosyltransferase 1)
- Il1r1 (interleukin 1 receptor, type I)
- Fabp7 (fatty acid binding protein 7, brain)
